IRIGENOL
Homo sapiens, DGIdb

Targets (14):
- ALOX15 (arachidonate 15-lipoxygenase): DTC
- HPGD (15-hydroxyprostaglandin dehydrogenase): DTC
- VDR (vitamin D receptor): DTC
- KDM4E (lysine demethylase 4E): DTC
- CBFB (core-binding factor subunit beta): DTC
- BLM (BLM RecQ like helicase): DTC
- TDP1 (tyrosyl-DNA phosphodiesterase 1): DTC
- POLK (DNA polymerase kappa): DTC
- MAPT (microtubule associated protein tau): DTC
- RECQL (RecQ like helicase): DTC
- APEX1 (apurinic/apyrimidinic endodeoxyribonuclease 1): DTC
- RUNX1 (RUNX family transcription factor 1): DTC
- RGS17 (regulator of G protein signaling 17): inhibitor; GuideToPharmacology
- ALDH1A1 (aldehyde dehydrogenase 1 family member A1): DTC
